AT2G40620 binding targets
Arabidopsis thaliana, Plant Cistrome DAP-seq (O'Malley et al. 2016)

Family: bZIP
Product: Basic-leucine zipper (bZIP) transcription factor family protein
GEO sample: GSM1925795
Assay: DAP-seq on native, methylated leaf genomic DNA
Peaks: 4101
Target rule: peak summit from 1,000 bp upstream to 200 bp downstream of the gene start

Genes with a peak near their start (1141):
FAC19, AT3G28155, AT3G53402, SHH1, AT3G08890, emb2738, AT3G27390, AT3G17640, AT1G76440, AT5G61940, CXE18, SK41, AT1G29179, AT4G24840, AT2G32820, RAD23C, AT2G46490, AT2G27670, AT3G59120, AT5G40620, AT1G67670, AT5G46013, PDV1, RRTF1, AT3G11370,
CYP705A32, TCP8, AT3G17270, AT3G51980, GIP1, AVA-P4, AT1G77700, AT5G47550, ENODL1, GBF3, AT5G26010, ATERDJ3B, ABCB21, AT5G04780, ECP63, NDA1, AT4G38700, MCA1, AT1G76190, Phox4, SYP52, AT4G10820, ZF1, AT1G78172, MEE31,
AT1G72140, LTPG2, ANK6, AT5G12340, AT2G46150, XTH15, AT5G45220, AT1G22570, IQD12, FAH1, AT5G20840, AT4G09587, AT5G09370, AT2G36360, AT1G73110, AT3G49220, CPK22, TPL, AT3G41979, AT2G19780, NAC086, AT4G32080, AT3G61290, AT5G01460, AT1G02770,
AT3G09010, AT5G38580, AT3G04150, AT1G70270, AT1G31270, UBC28, AT2G20790, AT3G17150, GAMMA-H2AX, 4CL2, AT5G03660, CKB4, AT1G48510, UBC36, DFO, APO3, ABIL1, BAP1, LNG2, AT5G04830, AT5G04060, AT3G19680, AT4G10370, RAB8C, AT1G36320,
AT1G35330, AT2G28460, AT1G60130, AT5G67488, AT2G44304, OCT3, STP1, AT2G37580, AT5G23535, AT3G13510, AGO1, PROPEP2, GTE7, AT1G28890, TAPX, YLMG2, IAA16, KT1, AT1G10990, HUB2, AT2G03360, AT3G60897, AT5G04238, GBF2, GRF8,
AT1G22320, NRT2.2, AT1G75900, MGT10, AT5G65900, AT1G68440, AT4G33420, AAK6, CYP706A6, NPGR2, AT2G23148, GSTT3, LGT8, AT4G30690, PAP1, AT1G72410, AT5G42203, AT1G51860, AT5G21910, AT2G16668, AT1G20770, AT3G45720, ASG1, AT4G30400, WOX12,
PCAP1, AGO4, FED A, CIP1, LHY, FUG1, AT5G43535, CYCP3;2, AT1G22690, WRI1, RSH2, AT4G34419, MCA2, PIRL4, AT4G24100, AT2G34100, AT4G11210, UTR2, RPN10, LGT5, AT3G08820, BT4, AT1G66290, AT5G04840, sks4,
AT5G61220, NET3A, AT3G53400, MAP65-1, AT1G50590, Cand1, AT3G11800, AT3G15470, GDU1, ANNAT4, AT1G16480, AT4G01210, AT5G23330, AT1G29180, AT5G02660, WRKY11, AT3G54460, WLIM1, AT3G58640, OPT6, AT5G56140, AT5G49990, AT5G58110, AT5G47635, ARI10,
MYB93, AT4G20350, AGL86, TOM7-2, AT5G22170, AT1G18740, AT3G53080, IKU1, AT5G32450, CSY2, AT5G10590, SEOa, EMB1674, AT1G05730, AGP24, MPK20, STY17, AT3G56200, AT3G55570, AT1G34630, SHY2, XTH4, TUB5, AT1G18290, POLGAMMA1,
AT5G44310, AT4G18030, AT1G69900, ALF5, AT3G55860, AT5G66580, AT1G01240, PGSIP1, EMB2765, AT2G26370, NAC047, BRS1, AT4G38401, MOS14, AT1G24570, AT3G59130, SEC6, AT1G55390, AT4G15070, AT3G12150, AT5G56100, AT4G39130, AT1G73040, AT2G31730, AT1G77525,
AT3G27240, AT2G37820, COR413-PM2, PIP2B, AT1G22065, AT1G17620, CYP81K2, AT5G44380, PMSR2, TED4, EDA6, APT2, AT3G12970, AT5G61997, AT3G46240, FLA9, AT1G69990, AT1G56030, AT3G15359, AT2G45685, AT1G67900, GIS2, GGT2, AT3G56760, AT2G36724,
AT3G48900, AT5G03360, PUM3, AGP15, AT2G23100, AT1G30440, AT3G57110, HPA1, AT3G49990, AGP1, PAA2, scpl50, AT1G19540, XTH7, AT3G24790, PERK1, AT1G76210, AT3G58795, AT1G20691, AT3G57100, AT5G22780, AT1G78265, AT1G24010, DUO1, AT5G65950,
AT1G16022, AT1G19680, AT3G46150, AT3G11780, SPL12, EDS5, AT1G32650, AT5G66550, AT5G01760, AT3G55350, AT1G16520, AT3G58165, AT1G31460, HSFA3, NOI, OS9, ABCB9, BRC1, BZIP61, AT2G47440, EXO70A1, AT4G23440, AT1G75420, PLP3a, BON1,
AT5G15620, CRF10, UBC22, AT3G13898, CER1, AT2G07687, FKBP13, AT2G22420, RAD51B, AT1G30795, AT5G01480, AT1G76400, AT1G11560, AT3G59110, AT4G00872, PBA1, MCM10, AT4G29450, AT3G20370, AT3G62422, AT2G35460, AT1G32880, AT5G51420, OXS2, EXLA1,
AT5G64552, AT5G54050, PIP5K6, MSL3, AT1G31410, AT2G01820, HLS1, CYP705A13, AT3G46160, MYB77, BSK3, AT3G41761, AT5G66440, ATN, AT4G28770, AT2G38780, AT2G28450, AT5G41860, AT5G58920, RTFL19, AT3G27490, LPAT2, AT3G27520, MRH6, GATL4,
EXO70E2, AT2G31010, TMK1, AT4G21323, ACR8, AT3G17140, AT5G23460, SCL14, AT4G37240, BGAL9, AT2G05920, AT3G13070, AT2G41450, CH1, AT1G74330, AT1G03020, AT3G09960, AT5G57340, UGT73C7, AT1G42980, HEMC, AT1G44608, AT5G67455, RANGAP1, AT5G37010,
AT2G44310, AT4G00752, AT4G35070, MYB11, AT3G20365, AT5G14030, ARF16, AT1G79090, AT3G16851, ACT11, AT5G44770, AT5G22820, AT1G51160, AT3G04732, AT1G22882, PP2C74, AP4.3A, MIR863, SRF3, AT5G35090, AT3G52565, AT5G14330, AT3G11385, AT1G74450, MVD1,
WNK3, AT1G02816, AT3G27825, KCS3, LRX3, AT2G39210, AT4G39900, AT1G76405, AT1G07070, MLO5, DR4, AT1G75890, EMB975, RSY3, EXO, KLCR2, RAN1, RPL4, AT1G31370, AT4G32820, PHI-1, AT1G16515, AT3G52570, AT3G62310, AT5G55840,
AT2G34357, AT1G19490, MC1, AT5G64550, AT3G56210, SWEET10, AT2G01023, CDPK6, CDT1B, AT5G06560, FER3, AT2G04850, AT1G14770, CAT3, AT1G21140, AT2G08986, AT5G11350, AT5G42360, AT5G25920, AT1G52540, AT1G26200, AGP21, TBL39, AT1G72790, AT1G76220,
AT4G17180, CLE27, VGD1, CIP7, AT3G62570, PANK1, AGP22, AT3G27540, AT4G01810, AT5G65440, AT1G26610, AT2G47780, AT5G06125, MYB70, AT1G70220, AT5G06350, XTH24, AT3G04490, DMR6, AT5G45470, LCBK2, AT4G03827, AT5G15360, AT3G25790, AT1G56050,
AT3G05860, AT2G41830, TUA3, UMAMIT22, AT4G27620, BRG3, ARO2, AT1G54700, AT5G07430, XTH16, XPL1, AT5G17262, EXL4, NRT2.3, AGP12, CCS52A2, AT1G58037, AT5G23180, AT5G66420, AT5G11940, FTM1, AT4G11900, FER, AT4G14520, ABCI19,
ATG18B, XTH10, AT2G44735, NF-YA10, AT4G33620, AT5G17820, AT4G01575, NFU3, AT4G39040, AT1G55430, AT4G30670, RALFL17, AT2G24960, AT4G10950, AT4G38690, SUMO5, AT1G54215, AT2G30984, AT4G21170, AT3G43220, AT1G26790, AT3G16300, MKK6, AT3G48240, UPI,
AT5G48660, DND1, FEI1, AT4G17486, AT1G12423, AT5G64230, Fh5, AT1G21975, AT4G19130, CYP84A4, AT3G60470, MEE16, AT3G58760, AT2G19790, AT3G60200, AT4G18320, AT5G02910, AT5G02220, AT4G03113, AT4G38100, AT1G54775, PSK3, PLA2A, POM1, SYN2,
AT3G18310, PLDDELTA, LSU2, AT1G54200, SEC10, AT5G64650, AT4G22214, PYL11, AT1G59790, PLAT2, AT3G17998, VEP1, AT4G27850, MIR825, ABCI13, AT1G26795, AT4G17760, AT5G48770, AT4G18220, AT3G03828, AT1G20070, SARD1, AT5G22550, SKU5, HSF1,
AT3G55600, RPA70D, SHM4, BXL2, CLE17, OFP10, AT5G67120, THE1, AT3G44510, HMG1, AT5G22600, AT5G57610, AT5G48657, CYP86A7, AT2G45120, AT1G77480, RSH3, AT2G33970, COBL6, ERF-1, AT4G36600, AT3G55870, AT1G63430, AT1G71020, AT4G33870,
ABCG25, AT3G17400, EXGT-A3, MAP3KA, ATSDI1, AT2G43770, AT3G32896, AT1G07280, CIPK23, AT3G21620, ATPMEPCRD, AT5G23840, AT4G16500, iPGAM2, AT4G35160, AT2G36650, AT4G01260, AT2G05753, AT1G28880, RABG3E, AT3G50640, AT2G36410, AT5G02890, ASF1B, CAT1,
CMT1, AT5G58400, AT3G07870, BZIP53, AT1G73340, HB2, AT1G20015, TUB7, AT3G54500, AT3G19508, RABA1f, PID, AT3G62260, ARAC5, AT1G26208, LOX4, AGL23, AT1G20967, AT2G02640, AT5G52280, AT1G10020, AT5G53270, NF-YB2, AT2G25770, AT1G57630,
AT3G55573, IAA6, AT5G51900, AT1G72510, AT3G13224, AT2G46050, RPT2b, AT5G63640, AT5G27330, AT1G07310, AT3G07150, AT2G04845, AT3G11390, AT4G22360, AT1G07050, EXL5, AT5G55650, NFD6, APD2, AT1G61667, LBD15, ATR2, ABCB6, AT5G19300, AT3G14840,
AT1G28660, AT5G13500, AT1G50040, AT4G01290, AGP17, FAO3, AT2G23390, AT3G45530, CRF4, CHY1, AT1G21780, AT3G06270, AT2G23690, AT4G15710, SMB, PSK2, AT1G06840, INT3, AT5G41761, ALS3, AT4G28088, ATMRK1, GBF1, AT5G04267, AT2G35880,
LHCA2, AT4G35730, ANNAT8, AT2G38920, AUR1, NFD4, AT1G02160, AT3G05940, AGL28, PRH75, AT1G15530, AT4G28775, AT5G13890, AT4G20880, AT3G17500, PA2, AT3G09310, AT1G09900, AT3G05900, AT2G01021, CBL10, AT2G33660, AT4G37895, WRKY35, EXLA2,
AT2G02700, AT1G52565, BG_PPAP, AT3G29010, ABCI18, AT3G32905, AT1G25275, AT2G48030, AT4G16510, ZIP10, PDE331, AT4G13130, AT3G51990, AT1G50440, AT3G51410, AT1G01540, AT3G09950, AT1G04501, AT5G44562, AT1G73550, AT1G13680, CYP702A2, AT4G14300, AT3G12100, EXO70H1,
TOM2A, AT4G08593, EMS1, AT2G47480, AT4G02540, ARPC1A, RIC3, AT3G55700, RACK1C_AT, AT2G36240, AIR1, AT1G28780, KNAT6, AT5G47180, AT1G08440, PLP4, AT3G56810, AT2G01060, AT1G72700, AT4G16970, VAD1, AT3G58320, LAX3, AT1G61430, AT3G05905,
AT4G38225, AT2G01010, AT2G34000, FLA13, AT3G02880, AGP2, WAKL4, AT3G08600, AT5G43040, MLP-300B, AT2G22180, AT5G47020, LON3, AT1G22290, AT3G43660, AT2G44300, AT1G16230, AT2G32110, AT1G79980, AT2G01667, BAG3, AT2G36370, AT5G27340, AT3G15115, AT1G65720,
HSC70-1, HIPP27, AT2G44925, EXPA5, GATL6, AGP18, XTH9, AT1G22100, AT5G25240, AT3G19620, AT1G16489, AT3G15605, AT5G09890, AT1G22930, AT5G45475, AT5G24170, FRS11, AT3G27480, PATL2, AT3G03847, AT4G00870, AT5G43030, AT4G14290, AT4G36590, AT4G38810,
AT1G78070, FAR8, AT1G76620, CYP705A28, AT1G71360, AT2G25780, AT4G31410, AT2G36550, AT1G06750, AT4G32790, AT3G13990, AT1G04500, AT2G17240, SAMC1, AT3G12590, AT5G61228, AT3G45110, SKS2, AT2G32200, LHB1B1, CDF1, SAUL1, AT3G06435, ATARCA, AT1G10745,
CRCK2, IMPL2, TEX1, AT1G05860, AT2G32070, DME, FNR1, AT4G29410, HMGB2, AT1G18680, DMT2, AT1G36580, AT2G26360, THH1, GR1, MYBR1, AT1G68580, AT3G18779, AT1G11380, AT2G01070, AT3G07760, AT2G02680, AT3G14470, EXL3, SAR1B,
AT1G04680, AT3G41762, AT2G46040, AT4G08360, AT3G06670, AT5G42700, AT5G47590, CYCP1;1, TBL30, ENOC, AT3G46720, AT1G06380, MBD4, AT3G13223, GAUT2, ARAC9, AT1G16290, AT2G37540, AT3G26240, SYP71, AT1G28770, AT5G46040, ABCG35, AT3G22810, AT5G63410,
CHX10, AT3G63540, AT1G54095, AT3G13435, AT3G25600, AGP16, AT1G14390, CESA1, PIP1A, AT1G30690, AT3G23470, ADSS, AT3G21945, AT2G02620, AT5G14020, HCA2, SAUR26, AT1G28870, AT3G62360, AT1G71430, AT1G03457, AT2G43535, AT5G66052, AT2G41170, TOM3,
AT5G40340, KAT2, MTO3, AT2G36320, AT4G31000, AT1G03022, RSL4, AT2G43030, MBR1, AT5G23830, GAPCP-2, AT5G54030, AT3G14870, AT5G57480, AT1G76450, PGSIP8, TPS7, AT5G49138, AT1G31430, AT4G00955, AT5G65590, BAG2, ACT2, AT4G24050, MYB73,
AT4G30760, AT2G44920, AT5G14480, AT3G14860, AT1G22110, ANN6, AT4G00975, AT1G12390, AT2G44500, SPA3, MEMB12, XERO1, AT5G55770, PATL1, AT5G56590, AT2G20142, AT5G48780, SGR2, AT5G46325, AT5G65990, AT5G60280, AT3G59040, AT5G03420, AT3G45040, EMB2763,
AT2G02690, AT1G61750, AT2G12400, AT1G17430, PAC, AT2G34585, AT4G12500, AT4G20250, AT3G62370, AT5G50070, LAP3, QQT2, AT5G56452, ENP, AT2G44230, MAP18, NAC048, LGT9, BME3, NAC076, AT4G31408, XCT, AT3G28670, AT4G24290, AT4G32960,
AT4G33390, SYTA, APC11, AT3G46360, AT5G48350, HTA12, AT5G61660, YSL7, SPT, GTE2, MAPKKK16, CYP710A4, NAC052, AT2G35450, AT3G55430, AT3G13310, AT2G04930, AT1G05710, AT1G07920, MIR156h, AT5G33421, NUDT16, AGL41, ATU2AF35A, MES7,
EXL2, ABCG5, AT5G65100, AT4G00810, XYP2, AT5G10340, LAX2, AT2G25070, AT4G04960, AT2G44660, TKL, AT1G74448, CYP705A19, AT5G65300, AT3G07070, AT5G63630, AT4G30390, HVA22K, AT1G59740, MKK7, BZIP34, ATG10, GRP3S, MOB1-like, AT5G14820,
AT1G50100, GAUT13, AT5G66000, PUB9, AT1G20970, AT1G05770, AT2G17785, NPSN13, AT5G60310, SOFL1, AT4G02140, ESE1, AT5G37795, AT2G46375, AT3G50020, COR413-PM1, AT4G29310, MPK1, IRE1A, AT4G22350, AT1G76520, AT3G58730, AT2G01020, CBF2, CYP76C6,
BPS2, AT5G49180, AT5G64910, AT1G69630, IMPA-6, TPR2, AT4G38540, AT1G29270, AT5G44020, MIR822, AtSPO22, EXT10, SLT1, AT3G52550, AT5G48490, EMB1135, AT5G01175, TCP5, AT1G68552, AT4G08949, AT3G08020, NIK1, AT1G09794, CLE40, AT3G63020,
AT1G12600, EMB2768, MLP329, AT3G17850, AT1G20550, AT2G30105, ATB' GAMMA, AT5G08300, PAP16, ATAF2, RBP-DR1, RAB28, AT1G11550, AT2G23110, AT1G22680, AT1G28790
